Transcription factor: LBX2 (ladybird homeobox 2)
Species: Homo sapiens
Database: ChEA3 tissue library, liver
Content: genes co-expressed with the factor in samples of this tissue

Co-expressed genes (300):
NAA60 RP11-141C7.2 MBLAC1 POLDIP2 NUPR2 TSPEAR MANEAL R3HDM2 SEC16B CARHSP1 RNF2P1 THTPA RP11-106M3.2 NLRP11 FBP2 PFN1P4 GPR146 RP11-551L14.8 GOLGA8M RP11-574E24.3 PINK1 RP11-1281K21.2 SMIM2 OR7E47P TIRAP
RP11-69H7.2 ABHD16A RP11-236F9.2 RP11-505K9.4 ACSM5P1 TMED6 MT1CP CALML3 RP11-134G8.6 CD101 MICE PPP1R2P2 RP11-763B22.3 RPS21P4 RP11-403P17.5 RP11-407P15.1 IFITM4P PFN1P3 AC213203.1 GFER RP11-795F19.5 CLCP1 BTG1P1 HMGN2P28 PCBP2
ADAD2 RP11-369J21.13 CERS2 SPDYE12 GLUD1P6 RP11-303G3.6 RP11-23J9.6 ZNF839 PGBD4P3 RP1-302G2.5 SCGB1A1 CCDC179 CFAP99 C11orf97 HCG22 HCG27 NUP210P3 FAM238A RP11-84A14.6 BMS1P21 CTD-2666L21.1 RP11-291L22.9 FAM25A PFN1P6 AC005779.2
TSSK1B BP-2171C21.2 SLC6A21P RP11-403I13.9 RP11-343C2.7 RP11-73B2.6 RP11-15B24.3 RP11-1221G12.2 ZP3RP LRRC77P RP4-614O4.11 RP11-403I13.4 SPINK7 XX-FW81066F1.2 AC018804.6 FAM238B TRIM26BP API5P2 AC007228.8 RP11-508N22.9 PTCHD3P1 ABCB1 CLCA4 AC018735.1 RP11-741G21.1
CTD-2207L17.1 CTD-2547E10.6 AC007389.1 CTD-2285G11.1 ST13P5 ESRRAP2 RP11-342A23.1 RP11-212P7.1 RP11-382B18.5 RP11-231C14.6 ENPP7P4 RP11-157L3.6 RP13-210D15.4 RP11-346J10.2 HSFY2 CLDN34 RP5-937E21.8 ZBTB32 FADS2B PSMB3P2 MT1X MED28P7 AHCYP2 LINC02881 AC000095.12
RP11-475I24.9 GPR79P IMPA1P1 GCSHP3 AL365273.1 RP11-25H11.1 OR2A1 UBXN8 PSPC1P1 RP11-123K3.4 AC073135.8 CICP6 MRPL35P3 NUS1P2 RP11-81A22.5 ENPP7P1 PCBP2P1 FAM91A3P LMAN1L OR5AK2 AC130709.1 SPDYE18 HNRNPA1P62 ST3GAL1P1 SIGLEC22P
IDI2 RPL13P6 RP11-77K12.5 RP11-128B16.5 RPL23AP34 SPNS1 TEX12 HMGN2P38 OR6M3P AC010642.2 RP11-10G12.2 UBE2L2 RP11-343C2.9 PRSS51 IGHE EEF1DP2 CTC-312O10.2 MUC22 SDHAP1 HMGB3P20 RP11-23J9.7 RPL23AP51 MT1DP NCOR1P1 OR5BK1P
ACOT6 KCNE2 CTC-490E21.12 HNRNPCP2 RP11-697N18.3 ANKRD20A17P RP5-1173I20.1 IGKJ2 OFD1P6Y FAM25BP AC010547.9 ZNF705EP WASHC2FP BMS1P7 H3P4 TEN1 TRGV1 PGA5 CCPG1 SAA2-SAA4 RP11-100G15.12 RP11-903H12.5 PDXDC1 RP11-274B21.13 AP002884.2
RP11-119D9.4 ADH7 VPS11 DEFB109B CCL27 RP11-605P22.1 OGFOD2 RSU1P3 CPSF1P1 YTHDF3 AF011889.5 GLUD1P2 RP11-686G8.1 HNRNPA1P7 MYH2 ANTXRLP1 RP11-848G14.2 MIPEPP3 FAM91A1 LINC00674 RP11-58C22.1 DEFB109D OR10J7P CTD-2313N18.7 AC131097.4
FDPSP7 ADRB3 RP11-885B4.2 GAPDHS AC243587.1 HMGN2P5 ASB15 RP11-108M9.5 CCDC196 ADAM20P1 AC144568.4 OR5AK1P RP11-576N17.3 CH17-478G19.2 RP3-465N24.5 SLC12A5 RP11-456N14.6 RP11-98L12.2 BMS1P3 HMGN2P27 CRNN AC004840.8 BMS1P22 CYP4A26P RP11-702H23.2
C5orf67 DYNLRB2 GS1-21A4.2 RBFA ZNF705A OR10J5 ATE1OSP RP11-690I21.3 AC138035.3 TRGV2 CATSPERZ GS1-124K5.8 RP11-478C6.2 ZNF839P1 RP11-111F5.5 RP5-1065J22.4 GLUD1P3 NKX6-2 GJA9 PDZK1P1 ERICH2 PPP1R2B SAA4 RP11-6B6.3 ULK4P2
RP11-146B14.1 AC108938.5 HLA-DPA3 KIAA0040 VN1R34P DPPA2P3 RP11-214K3.25 STRIP1 MRPL46 CHRNB2 PCBP1 RP4-777O23.3 CSNK2A3 MRPL35P2 AC023908.1 ZFP92 SLC38A3 MBL1P NFATC3 BMS1P4 RP11-104G3.2 RP11-330M2.4 RPL7P60 SMURF2P1 RP11-141C7.5
